# fast muscle cell

Organism: Danio rerio
Source: ZFIN single-gene phenotypes, by affected structure or process
Aspect: zebrafish anatomy

A muscle cell that has a fast contractile response. Fast muscle fibers make up the deep portion of the myotome and are also known as white muscle cells.

Genes whose perturbation gives this phenotype (89):
- ambra1a (autophagy and beclin 1 regulator 1a): (undulate) AB + MO2-ambra1a ZDB-PUB-140613-2
- ambra1b (autophagy and beclin 1 regulator 1b): (undulate) AB + MO2-ambra1b ZDB-PUB-140613-2
- arhgef28a (Rho guanine nucleotide exchange factor 28a): (disorganized) WT + MO1-arhgef28a ZDB-PUB-161110-16
- atp2a1 (ATPase sarcoplasmic/endoplasmic reticulum Ca2+ transporting 1): (skeletal muscle myofibril disorganized) atp2a1<mi25i/mi25i> ZDB-PUB-041008-10; (skeletal muscle myofibril disorganized) atp2a1<tq206/tq206> ZDB-PUB-041008-10; (skeletal muscle myofibril disorganized) atp2a1<mi289a/mi289a> ZDB-PUB-041008-10
- blzf1 (basic leucine zipper nuclear factor 1): (disorganized) WT + MO1-blzf1 ZDB-PUB-161110-16
- cdkn1ca (cyclin dependent kinase inhibitor 1Ca): (decreased amount) WT + MO3-cdkn1ca ZDB-PUB-101222-7
- cemip2 (cell migration inducing hyaluronidase 2): (detached from trunk musculature) cemip2<sk38/sk38> ZDB-PUB-160730-5; (detached from trunk musculature muscle tendon junction) cemip2<sk38/sk38> ZDB-PUB-160730-5
- chrnd (cholinergic receptor nicotinic delta subunit): (myosin complex decreased object quality) chrnd<sb13/sb13> (TU) ZDB-PUB-131119-31; (neuromuscular synaptic transmission arrested) chrnd<nia06/nia06> (AB/TU) ZDB-PUB-140801-1; (acetylcholine-gated channel complex non-functional) chrnd<nia06/nia06> (AB/TU) ZDB-PUB-140801-1
- col15a1a (collagen, type XV, alpha 1a): (myofibril misaligned with fast muscle cell myofibril) WT + MO1-col15a1a ZDB-PUB-080306-3; (myofibril disorganized) WT + MO1-col15a1a ZDB-PUB-080306-3
- col15a1b (collagen, type XV, alpha 1b): (has fewer parts of type fast muscle cell skeletal muscle myofibril) AB/TU + MO2-col15a1b ZDB-PUB-160305-13
- crk (CRK proto-oncogene, adaptor protein): (mononucleate) WT + MO2-crk ZDB-PUB-070806-27
- crkl (CRK like proto-oncogene, adaptor protein): (mononucleate) WT + MO2-crkl ZDB-PUB-070806-27; (mononucleate) WT + MO1-crkl ZDB-PUB-070806-27; (circular) WT + MO1-crkl ZDB-PUB-070806-27
- dag1 (dystroglycan 1): (detached from myoseptum) dag1<hu3072/hu3072> ZDB-PUB-120807-39
- dldh (dihydrolipoamide dehydrogenase): (mitochondrion shape) dldh<cri3/cri3> (AB) ZDB-PUB-240821-5; (mitochondrion damaged) dldh<cri3/cri3> (AB) ZDB-PUB-240821-5
- dmd (dystrophin): (mitochondrial outer membrane increased distance fast muscle cell mitochondrial inner membrane) dmd<ta222a/ta222a> ZDB-PUB-210112-8; (fragmented) dmd<ta222a/ta222a> ZDB-PUB-210112-8; (mitochondrial outer membrane detached from fast muscle cell mitochondrial inner membrane) dmd<ta222a/ta222a> ZDB-PUB-210112-8; 3 more
- dock1 (dedicator of cytokinesis 1): (mononucleate) WT + MO1-dock1 ZDB-PUB-070806-27; (mononucleate) WT + MO2-dock1 ZDB-PUB-070806-27
- dock5 (dedicator of cytokinesis 5): (mononucleate) WT + MO2-dock5 ZDB-PUB-070806-27; (circular) WT + MO2-dock5 ZDB-PUB-070806-27; (mononucleate) WT + MO1-dock5 ZDB-PUB-070806-27; 1 more
- dul: (myofibril undulate) dul<tu45/tu45> ZDB-PUB-110124-2
- flii (FLII actin remodeling protein): (myofibril disorganized) flii<mi372/mi372> ZDB-PUB-110523-19
- gli2a (GLI family zinc finger 2a): (absent) gli2a<ty119/ty119> ZDB-PUB-030714-4; (increased amount) WT + MO2-gli2a ZDB-PUB-030714-4
- gne (glucosamine (UDP-N-acetyl)-2-epimerase/N-acetylmannosamine kinase): (disorganized) WT + MO1-gne ZDB-PUB-140410-12; (decreased width) WT + MO1-gne ZDB-PUB-140410-12; (decreased width) WT + MO2-gne ZDB-PUB-140410-12; 1 more
- grk3 (G protein-coupled receptor kinase 3): (absent) grk3<i283/i283> ZDB-PUB-160427-5
- hel: (M band absent) hel<tg287/tg287> ZDB-PUB-191024-6; (sarcomere absent) hel<tg287/tg287> ZDB-PUB-191024-6
- hsp90aa1.1 (heat shock protein 90 alpha family class A member 1, tandem duplicate 1): (striated muscle thin filament disorganized) hsp90aa1.1<tu44c/tu44c> ZDB-PUB-100112-16; (striated muscle myosin thick filament disorganized) hsp90aa1.1<tu44c/tu44c> ZDB-PUB-100112-16; (myofibril disorganized) WT + MO4-hsp90aa1.1 ZDB-PUB-080209-1
- igf1ra (insulin like growth factor 1a receptor): (decreased amount) WT + MO1-igf1ra + MO2-igf1ra ZDB-PUB-060531-4
- igf1rb (insulin like growth factor 1b receptor): (decreased amount) WT + MO1-igf1rb + MO2-igf1rb ZDB-PUB-060531-4
- ik (IK cytokine): (kinked) ik<zf3518/zf3518> ZDB-PUB-210402-1; (disorganized) ik<zf3518/zf3518> ZDB-PUB-210402-1
- ilk (integrin linked kinase): (detached from myoseptum) ilk<hu801/hu801> ZDB-PUB-120807-39
- iqce (IQ motif containing E): (increased distribution) AB + MO1-iqce ZDB-PUB-190925-14
- jam2a (junctional adhesion molecule 2a): (has fewer parts of type fast muscle cell nucleus) jam2a<hu3319/hu3319> ZDB-PUB-220622-9; (increased amount) jam2a<hu3319/hu3319> ZDB-PUB-120105-71; (has fewer parts of type fast muscle cell actin-based cell projection) jam2a<hu3319/hu3319> ZDB-PUB-220622-9; 8 more
- jam3b (junctional adhesion molecule 3b): (mononucleate) jam3b<sa37/sa37> ZDB-PUB-120105-71; (has fewer parts of type fast muscle cell actin-based cell projection) jam3b<sa37/sa37> ZDB-PUB-220622-9; (has fewer parts of type fast muscle cell nucleus) jam3b<sa37/sa37> ZDB-PUB-220622-9; 4 more
- lama2 (laminin subunit alpha 2): (detached from myoseptum) lama2<teg15a/teg15a> ZDB-PUB-120807-39
- lamb1a (laminin subunit beta 1a): (myosin filament disorganized) lamb1a<unspecified/unspecified> ZDB-PUB-081008-13; (muscle tendon junction increased amount) lamb1a<tg210/tg210> ZDB-PUB-160504-1; (myosin filament disorganized) WT + MO1-lamb1a ZDB-PUB-081008-13
- lamc1 (laminin subunit gamma 1): (myosin filament disorganized) WT + MO3-lamc1 ZDB-PUB-081008-13; (muscle tendon junction increased amount) lamc1<ti263a/ti263a> ZDB-PUB-160504-1; (myosin filament disorganized) lamc1<wi390Tg> ZDB-PUB-081008-13
- las1l (LAS1 like ribosome biogenesis factor): (disoriented) WT + MO2-las1l ZDB-PUB-140513-315; (disorganized) WT + MO2-las1l ZDB-PUB-140513-315; (shortened) WT + MO2-las1l ZDB-PUB-140513-315
- lbx2 (ladybird homeobox 2): (malformed) WT + MO1-lbx2 ZDB-PUB-090217-39; (myofibril decreased length) WT + MO2-lbx2 ZDB-PUB-090217-39; (unfused from fast muscle cell) WT + MO2-lbx2 ZDB-PUB-090217-39
- lurap1 (leucine rich adaptor protein 1): (disorganized) WT + MO1-lurap1 ZDB-PUB-161110-16
- mbnl2 (muscleblind-like splicing regulator 2): (decreased amount) WT + MO1-mbnl2 ZDB-PUB-110214-19
- mibp2 (muscle-specific beta 1 integrin binding protein 2): (muscle tendon junction increased amount) AB + MO1-mibp2 + MO2-mibp2 ZDB-PUB-160504-1
- mir3906 (microRNA mir-3906): (bent) WT + MO1-mir3906 ZDB-PUB-130903-21; (sarcomere disorganized) WT + MO1-mir3906 ZDB-PUB-130903-21
- mpv17 (mitochondrial inner membrane protein MPV17): (spatial pattern) mpv17<cig10b/cig10b> ZDB-PUB-210922-6; (disorganized) mpv17<cig10b/cig10b> ZDB-PUB-210922-6; (anatomical structure quality) mpv17<cig10b/cig10b> ZDB-PUB-210922-6
- mylpfa (myosin light chain, phosphorylatable, fast skeletal muscle a): (degenerate) mylpfa<oz30/oz30>; fb121Tg; fb122Tg; i104Tg (AB) ZDB-PUB-200728-9; (irregularly shaped) mylpfa<oz30/oz30>; fb121Tg; fb122Tg; i104Tg (AB) ZDB-PUB-200728-9
- mymk (myomaker, myoblast fusion factor): (myoblast fusion disrupted) mymk<mb15/mb15> ZDB-PUB-180718-10; (nucleus decreased amount) mymk<oz17/oz17>; fb121Tg; fb122Tg; i104Tg ZDB-PUB-200403-48; (decreased volume) mymk<oz17/oz17>; fb121Tg; fb122Tg; i104Tg ZDB-PUB-200403-48; 26 more
- mymx (myomixer): (mononucleate) mymx<zf3024/zf3024> ZDB-PUB-171029-5; (has extra parts of type fast muscle cell actin-based cell projection) mymx<sw101/sw101> ZDB-PUB-220622-9; (mononucleate) mymx<zf3023/zf3023> ZDB-PUB-171029-5
- myo18ab (myosin XVIIIA b): (disorganized) WT + MO1-myo18ab ZDB-PUB-161110-16; (spatial pattern) WT + MO1-myo18ab ZDB-PUB-161110-16
- myo18b (myosin XVIIIB): (skeletal muscle myofibril disorganized) myo18b<i230/i230> (AB) ZDB-PUB-161124-8; (Z disc irregular spatial pattern) myo18b<pc26/pc26> (TU) ZDB-PUB-170121-6; (decreased distribution) myo18b<i230/i230> (AB) ZDB-PUB-161124-8; 6 more
- myod1 (myogenic differentiation 1): (decreased amount) WT + MO1-myod1 ZDB-PUB-101222-7
- myog (myogenin): (has fewer parts of type fast muscle cell nucleus) myog<kg128/kg128> (TL) ZDB-PUB-181014-2
- naca (nascent polypeptide associated complex subunit alpha): (sarcomere decreased amount) WT + MO1-naca ZDB-PUB-090217-35; (myofibril disorganized) WT + MO1-naca ZDB-PUB-090217-35
- nup88 (nucleoporin 88): (cholinergic synapse spatial pattern) nup88<sa2206/sa2206> (AB) ZDB-PUB-181215-9; (neuromuscular junction of skeletal muscle fiber morphology) nup88<sa2206/sa2206> (AB) ZDB-PUB-181215-9; (neuromuscular junction of skeletal muscle fiber morphology) nup88<sa2206/+> (AB) ZDB-PUB-181215-9; 1 more
- pgam2 (phosphoglycerate mutase 2 (muscle)): (has fewer parts of type fast muscle cell nucleus) WT + MO1-pgam2 + MO4-tp53 ZDB-PUB-131203-23; (decreased diameter) WT + MO1-pgam2 + MO4-tp53 ZDB-PUB-131203-23; (disheveled) WT + MO1-pgam2 + MO4-tp53 ZDB-PUB-131203-23; 1 more
- plekho1b (pleckstrin homology domain containing O1b): (mononucleate) WT + MO1-plekho1b ZDB-PUB-120507-4
- pop: (quality) pop<p37cpej/p37cpej> (AB/TU) ZDB-PUB-060503-2
- popdc2 (popeye domain cAMP effector 2): (disorganized) WT + MO1-popdc2 + MO2-popdc2 ZDB-PUB-120202-12; (variant shape) WT + MO1-popdc2 + MO2-popdc2 ZDB-PUB-120202-12
- ppargc1a (peroxisome proliferator-activated receptor gamma, coactivator 1 alpha): (respiratory electron transport chain increased rate) ppargc1a<zf3723/zf3723> ZDB-PUB-220608-6; (respiratory electron transport chain increased rate) ppargc1a<zf3724/zf3724> ZDB-PUB-220608-6; (respiratory electron transport chain increased rate) ppargc1a<zf3722/zf3722> ZDB-PUB-220608-6
- ppp2r2d (protein phosphatase 2, regulatory subunit B, delta): (myotome morphology) AB + MO1-ppp2r2d ZDB-PUB-190706-6; (nucleus disorganized) AB + MO1-ppp2r2d ZDB-PUB-190706-6; (nucleus decreased amount) AB + MO1-ppp2r2d ZDB-PUB-190706-6; 3 more
- prdm1a (PR domain containing 1a, with ZNF domain): (cell morphogenesis delayed) prdm1a<tp39/tp39>; i106Tg ZDB-PUB-180927-10
- prkn (parkin RBR E3 ubiquitin protein ligase): (T-tubule unlumenized) WT + MO1-prkn + MO2-prkn ZDB-PUB-090518-12
- ptch1 (patched 1): (mislocalised) WT + MO1-ptch1 ZDB-PUB-030714-4; (increased amount) WT + MO1-ptch1 ZDB-PUB-030714-4
- ptch2 (patched 2): (increased amount) WT + MO1-ptch2 ZDB-PUB-030714-4; (mislocalised) WT + MO1-ptch2 ZDB-PUB-030714-4
- qkia (QKI, KH domain containing, RNA binding a): (immature) qkia<t31954/t31954> ZDB-PUB-110429-22; (mononucleate) qkia<t31954/t31954> ZDB-PUB-110429-22
- rapsn (receptor-associated protein of the synapse, 43kD): (transmission of nerve impulse process quality) rapsn<th26/th26> ZDB-PUB-161101-4
- ripply1 (ripply transcriptional repressor 1): (skeletal muscle tissue development decreased occurrence) i106Tg + MO1-ripply1 ZDB-PUB-180927-10; (skeletal muscle tissue development decreased occurrence) i233Tg + MO1-ripply1 ZDB-PUB-180927-10
- rnf213a (ring finger protein 213a): (has fewer parts of type fast muscle cell skeletal muscle myofibril) WT + MO2-rnf213a ZDB-PUB-151105-6; (Z disc increased thickness) nkgSA2AzGFF598AGt; nkuasrfp1aTg + MO2-rnf213a ZDB-PUB-151105-6; (skeletal muscle fiber development decreased process quality) nkgSA2AzGFF598AGt; nkuasrfp1aTg + MO2-rnf213a ZDB-PUB-151105-6; 3 more
- ryr1a (ryanodine receptor 1a (skeletal)): (decreased amount) ryr1a<z42/z42> ZDB-PUB-190807-14
- ryr1b (ryanodine receptor 1b (skeletal)): (sarcoplasmic reticulum disorganized) ryr1b<mi340/mi340> ZDB-PUB-070711-8; (decreased amount) ryr1b<z43/z43> ZDB-PUB-190807-14; (sarcoplasmic reticulum absent) ryr1b<mi340/mi340> ZDB-PUB-070711-8
- six1a (SIX homeobox 1a): (muscle cell development decreased process quality) i135Tg + MO1-six1a + MO4-tp53 ZDB-PUB-130312-23; (muscle cell development decreased process quality) i135Tg + MO1-six1a ZDB-PUB-130312-23
- six1b (SIX homeobox 1b): (muscle cell development decreased process quality) i135Tg + MO4-six1b ZDB-PUB-130312-23; (myofibril position) AB + MO4-six1b ZDB-PUB-080922-1; (muscle cell development decreased process quality) i135Tg + MO4-six1b + MO4-tp53 ZDB-PUB-130312-23; 1 more
- smad4a (SMAD family member 4a): (increased distribution) WT + MO6-smad4a ZDB-PUB-160802-5
- smn1 (survival of motor neuron 1, telomeric): (neuromuscular synaptic transmission decreased process quality) ml2Tg + MO1-smn1 ZDB-PUB-170131-8; (neuromuscular junction development decreased process quality) ml2Tg + MO1-smn1 ZDB-PUB-170131-8; (synaptic cleft decreased width) ml2Tg + MO1-smn1 ZDB-PUB-170131-8; 1 more
- smo (smoothened, frizzled class receptor): (skeletal muscle tissue development delayed) smo<b641/b641> ZDB-PUB-180927-10; (absent) smo<hi1640Tg/hi1640Tg> ZDB-PUB-191112-4
- smpx (small muscle protein X-linked): (disorganized) AB + MO2-smpx ZDB-PUB-210703-18; (disorganized) AB + MO1-smpx ZDB-PUB-210703-18
- smyd1b (SET and MYND domain containing 1b): (sarcomere disorganized) smyd1b<zf340/zf340> ZDB-PUB-110823-10; (myosin filament decreased amount) smyd1b<sa15678/sa15678> ZDB-PUB-190301-7; (M band decreased amount) smyd1b<sa15678/sa15678> ZDB-PUB-190301-7; 19 more
- sox6 (SRY-box transcription factor 6): (mislocalised) sox6<i291/i291> ZDB-PUB-150212-2; (nucleus absent) sox6<i292/i292> ZDB-PUB-150212-2; (mislocalised) sox6<i291/i291>; i104Tg ZDB-PUB-150212-2; 2 more
- spast (spastin): (endoplasmic reticulum aggregated) spast<ula1/ula1> ZDB-PUB-200422-174
- stac3 (SH3 and cysteine rich domain 3): (muscle contraction process quality) stac3<mi34/mi34> ZDB-PUB-130709-4
- stk36 (serine/threonine kinase 36 (fused homolog, Drosophila)): (increased amount) WT + MO2-stk36 ZDB-PUB-030714-4; (increased amount) WT + MO1-stk36 ZDB-PUB-030714-4
- styxl2 (serine/threonine/tyrosine interacting like 2): (skeletal myofibril assembly process quality) styxl2<y241Et/y241Et> (TL) ZDB-PUB-131204-8; (striated muscle thin filament disorganized) styxl2<y241Et/y241Et> (TL) ZDB-PUB-131204-8; (striated muscle myosin thick filament disorganized) styxl2<y241Et/y241Et> (TL) ZDB-PUB-131204-8; 3 more
- sufu (suppressor of fused homolog (Drosophila)): (increased amount) WT + MO1-sufu ZDB-PUB-030714-4; (increased amount) WT + MO2-sufu ZDB-PUB-030714-4
- tbx6 (T-box transcription factor 6): (decreased amount) tbx6<sa38869/sa38869> ZDB-PUB-201002-172; (disorganized) tbx6<sa38869/sa38869> ZDB-PUB-201002-172; (morphology) tbx6<ti1/ti1> ZDB-PUB-121210-11; 1 more
- tgfbi (transforming growth factor, beta-induced): (myofibril decreased amount) WT + MO1-tgfbi ZDB-PUB-090106-1
- tm4sf5 (transmembrane 4 L six family member 5): (decreased amount) WT + MO1-tm4sf5 ZDB-PUB-140605-1; (mislocalised) WT + MO1-tm4sf5 ZDB-PUB-140605-1; (morphology) WT + MO1-tm4sf5 ZDB-PUB-140605-1
- tmod4 (tropomodulin 4 (muscle)): (striated muscle thin filament increased variability of size) tmod4<pc20/pc20> ZDB-PUB-141008-5; (striated muscle thin filament disorganized) tmod4<pc20/pc20> ZDB-PUB-141008-5; (Z disc increased width) tmod4<pc20/pc20> ZDB-PUB-141008-5; 2 more
- tnni2a.4 (troponin I type 2a (skeletal, fast), tandem duplicate 4): (myofibril disorganized) tnni2a.4<sa58/sa58> ZDB-PUB-110124-2
- tnnt1 (troponin T type 1 (skeletal, slow)): (sarcomere disorganized) WT + MO2-tnnt1 ZDB-PUB-200124-6; (Z disc increased thickness) WT + MO2-tnnt1 ZDB-PUB-200124-6
- tnnt3a (troponin T type 3a (skeletal, fast)): (actin filament distributed) WT + MO1-tnnt3a ZDB-PUB-110124-2; (actin filament disorganized) WT + MO1-tnnt3a ZDB-PUB-110124-2; (myofibril degenerate) WT + MO1-tnnt3a ZDB-PUB-110124-2
- tnnt3b (troponin T type 3b (skeletal, fast)): (actin filament disorganized) WT + MO1-tnnt3b ZDB-PUB-110124-2; (myofibril disorganized) WT + MO1-tnnt3b ZDB-PUB-110124-2
- trappc11 (trafficking protein particle complex subunit 11): (increased distance fast muscle cell) AB + MO1-trappc11 ZDB-PUB-230226-32
- unc45b (unc-45 myosin chaperone B): (myofibril disorganized) unc45b<sb60/sb60> ZDB-PUB-070629-29; (M band absent) unc45b<sb60/sb60> ZDB-PUB-191024-6; (sarcomere absent) unc45b<sb60/sb60> ZDB-PUB-191024-6

Identifier: ZFA:0009117
Synonyms: fast muscle fiber; white muscle cell
Parent terms: is a skeletal muscle cell
